Organism: Homo sapiens
Source: GTRD 20.06 (part 3 of 8)
Method: at least one ChIP-seq meta-cluster of the factor in the promoter, -1000 to +100 bp from the transcription start site

Bound genes, continued:
SNRPD1, SFT2D3, BMPR2, AC090844.2, ENSG00000259441, CCDC15, ENSG00000271880, MTRF1, NOL10, ENSG00000232912, NTNG2, LTO1, EIF2S3, GCNT3, AP3M2, SORL1-AS1, ENSG00000224260, S100A8, PWP1, ENSG00000105988, MICOS10, Z97198.1, EI24, LOC124904546, SPCS1,
DNAJC7, CEP85L, MIR4510, SOCS3-DT, NPRL2, CCDC40, ENSG00000267764, TXNL1, TMEM184B-AS1, MPLKIP, ZNF892, AKIRIN1, VPS37D, CMIP, ENPP1, UQCR10, AP5Z1, HELQ, HPGD, NAPEPLD, USP3-AS1, ENSG00000253771, LRRC25, AC145285.3, MRPL34,
MED31, GAS6-DT, H3C11, SUGT1P1, VWA8-AS1, AC135050.4, HLCS, KCNE4, CYP11A1, GPAT3, UBE2Q1, FGFR1OP2, AP005202.1, GAPDHP22, HIKESHI, SFMBT2, AP001267.2, ENSG00000266501, MT-RNR2, ENSG00000283010, MTREX, ENSG00000271888, ENSG00000279063, NT5DC4, AL354811.1,
NFXL1, LNCATV, ACACA, BCL9, REV3L, EVA1C, AL023881.1, AC073508.3, DCTN4, AL157888.1, MTTP, ATXN1L, PRR16, LINC02932, ENSG00000273596, AL158071.5, PTOV1P1, TMA7B, AC087239.1, GPC1, IRF2BPL, ENSG00000283352, RPL24, MEI1, UBE2K,
GPR143, ZC3H3, SH3BP1, FMNL2, PABPC5-AS1, PGAP4, ENSG00000240338, VTRNA1-3, ENSG00000249289, ZYX, MOB1B, CLDN2, VRK2, ENSG00000217372, STMN1, ENSG00000272459, ALS2CL, HSPA12B, TMEM200A, TRBV12-2, MEN1, FAM219A, COMMD2, ELMOD3, GSTM2,
CXorf58, SNUPN, AARS1, DUSP15, ZSCAN23, HOXB6, LINC01697, AC079834.2, PLCD4, AGAP1, BCL2L11, NBEAL1, ITGA9, SMARCA2, ZRANB2-DT, ARAP1, CCDC124, SLC40A1, ST6GAL2, AC022087.1, PLPPR2, AC079313.2, FAM174A-DT, ENSG00000179082, LZTS3,
AL139023.1, FUNDC2, RAB18, LOC100507053, RN7SKP223, MTA1, SOX2-OT, C17orf58, MCMBP, TSEN15, POLD2, LYRM7, ENSG00000279446, ZIC1, LINC01102, PDCD4, STK38, ENSG00000206145, PREX1, DYNLT4, BSX, LCMT2, MT-ATP8, MTATP8P2, LINC02331,
TBC1D23, TGFBRAP1, CLPB, PNO1, FAM43A, CCDC68, COL6A4P1, LYN, MTHFD1, DACT1, DLL1, WNT7A, LINC01145, A1BG-AS1, MAP3K5, TOMM6, PNPT1, INTS9, EPHB1, FOXK2, FOCAD-AS1, AKAP8, SPAG7, AC113189.3, ENSG00000247317,
NCAM1, ATP6V0A1, CEP19, ENSG00000276805, AC093248.1, LENG9, MRPL11, ENSG00000227096, INPP1, UNC13D, PPFIA4, MAP7D3, ZNF354B, ENSG00000268892, ENSG00000276496, DEPDC1B, GIPR, FPR2, GREB1, BBOF1, AL160411.1, GRB10, SIDT2, ZNF419, CD72,
WNT5A, MIR4503, REST, TECR, CYP2W1, FGFR3, KRTAP12-2, PORCN-DT, PTTG3P, WDR5, STUB1, SYN2, AC135371.1, PGC, ENSG00000244247, TSNAX, PRSS36, NSMCE4A, MAZ, FMO5, ENSG00000261227, CCDC6, KIN, MSANTD2-AS1, CNN2,
PRLR, POFUT2, BNIP3, FLT4, RF02164, ENSG00000279497, SMARCC2, THOC2, LOC124900637, MARS1, SMPD2, ZNF816, ENSG00000213148, TGFB1, DAB2, MIR7849, TAB3, AC107294.1, S100A6, NUTF2P6, ENSG00000225914, AC000068.2, CDK12, ENSG00000255968, ARHGAP27P1-BPTFP1-KPNA2P3,
SBSN, ENSG00000260170, ACVR2B, ENSG00000231991, NAB2, PPP1CC, KCNIP3, APRT, GSDMC, NPR1, REV1, RARG, ENSG00000231770, NMNAT3, MCM5, RHOA, ZNF879, TTLL9, LSP1P4, AL049840.4, GAL, ATP6V1B2, UNC5B, IMPDH2, CTB-1I21.1,
APC2, ARPIN-AP3S2, PPARD, ENSG00000229938, ZBTB12, WHR1, RNVU1-4, SMDT1, JAKMIP1-DT, TRAFD1, CDKL2, LINC01852, CREBL2, SNHG17, KCNQ1-AS1, EPCAM, TCHP, LOC124900399, ENSG00000186369, CWC27, ZNF475, EXOC8, ALG8, MIR1289-1, RGL2,
RYK, IPO8, EPS15, CAND1, OSBPL5, AC026726.1, EHHADH, GRB7, TP63, CACHD1, RIPOR3-AS1, DCTPP1, CLCN2, EFHD2, PDZD4, Z98884.1, ENSG00000272734, SIRT3, AP2M1, PAPSS1, ENSG00000244619, AL158847.1, CACNA1D, METRNL, ENSG00000253865,
CMPK1, CD8A, NSMCE2, ZNF511-PRAP1, ODAD3, MAB21L3, ZNF37BP, CHRD, TEN1-CDK3, MED23, SELENOS, FAM86C1P, GOLGA4, HSP90B1, ZNF20, TMEM158, ENSG00000235298, RPN1, MRPS25, RNF181, KRABD3, RNU6-1067P, MAPK1, TRIM37, ENSG00000257252,
DPPA4, AL596223.2, ZNF692, C10orf62, SPPL3, NDUFB1, ANO3, AC090912.1, C1orf35, ENSG00000267827, LOC101927993, HECW2-AS1, GPX4, HMOX1, ENSG00000258552, PRSS16, AC008403.3, RNU6-133P, CLDN10, ENSG00000250091, IMPACT, AL137856.1, APP-DT, ORC6, CRISPLD1,
HSPB9, SNORD114-18, ENSG00000223509, ENSG00000232879, AP002008.1, SHKBP1, DDX1, UGT1A6, AL590822.1, TDRD1, WTIP, AL392023.1, ARHGDIB, MBNL3, MOSMO, PATJ, APIP, SPATA17, AC010595.1, AL136980.1, CTR9, EDAR, MTIF2, HENMT1, CARS2,
ZSCAN9, GPATCH3, LRRFIP2, AC004080.2, YTHDF2, FAM107A, PPP2CB, EPHB4, ZNF146, DLG3, MERTK, AC127496.4, AP4E1, SLIT2, KCNIP1-AS1, HPN, RPL37AP9, B9D2, COMMD10, Y_RNA, MIR885, CA13, H4C6, SLX4IP, CCDC92,
GPNMB, TRIAP1, HNRNPA0, AC083801.2, ENSG00000263017, EIF3L, GNG5, SCPEP1, SMIM14, DDOST, HAMP, DNAAF5, ENSG00000276664, RNU1-108P, HES2, SPTLC3, SERTAD2, SLIRP-OT1, SOCS2-AS1, TMEM266, ZNF48, LOC124901990, DOC2A, FSTL4, SARDH,
HTRA1, RPAP1, ENSG00000282996, MEX3C, FBLN7, IDUA, RASSF1, CHLSN, MLF2, STARD4, NAXE, BDKRB1, BFSP1, ENSG00000283251, ENSG00000278477, FGD5-AS1, ZZZ3, KCNG1, TMED1, TAGAP-AS1, C1QL1, SLC7A6, SLC12A6, AC004869.2, PGM1,
CXCL2, ENSG00000229473, PELP1-DT, RNU6-365P, EPHA1-AS1, LOC107986277, GOSR1, GMEB1, PGAM2, SAFB, RTN3, ENSG00000272617, ENSG00000229155, MIR4696, RTF1, HSPBAP1, SUN3, FRG1, PRR9, NDUFA6, MYADM, LINC01132, CD44, AC001226.1, SLC25A45,
RNU7-20P, SIRAL2, MIR4498, MIR125B2, RBM26, CENPU, MIDEAS-AS1, TAF9B, AL138885.2, TRIM11, RUSF1-DT, PSD2-AS1, SNRPD3, TMEM267, AC008763.1, RLIM, RNASEH2C, FIP1L1, LYPD3, CEBPB, RILPL1, AL031663.3, BTRC, ENSG00000275634, BBS10,
ENSG00000283270, SNORA7A, SLC22A3, ENSG00000273046, TNIP3, RPL17, PON2, PAX6, PLTP, DGKE, LINC01260, TMEM237, LOC101928295, LOC100419641, PTGR1, XTBD1, STARD5, NUDT5, TMEM191A, TRIM41, ARF4, BMP2K, ENSG00000254554, CRIM1-DT, BTBD10,
TMPOP2, IL1RAP, LINC01089, UNC5D, TMEM238L, WNT11, SKIC8, FCAR, CUTALP, ZNF276, KRT18P65, LRRTM3, MIR6815, HSF2BP, TEX30, LIME1, PSCA, GLS2, RNLS, ENSG00000253882, LUC7L3, NOTUM, COBLL1, NFKB1, CYB5R5,
MKRN1, LARP7, ENSG00000273179, UNC119B, PPP1R3E, CMAS, NUDC, ENSG00000256646, ABCD3, AC015912.1, INF2, NUP160, MIER3, SERPINB7, IBA57-DT, DNAJC30, FKBP15, NFATC4, PRSS22, RIPOR2, GPR107, LUM, PAQR4, ENSG00000277966, ENSG00000279576,
ENSG00000223899, CDIN1, AL449266.1, ZNF792, HLX-AS1, ZNF30, AC064801.1, ZNF295-AS1, ENSG00000277542, ARHGAP31, BOLA3-DT, FRK, AL133551.1, PLSCR5, ELMOD1, CHST15, IRF3, TMX1, TVP23A, DYNLL2, ARHGAP17, CLCF1, C18orf32, PTDSS1, ENSG00000227482,
LINC01451, STX5, DERL1, SLC25A5-AS1, ENSG00000242307, LOC730338, ENSG00000215440, AC010300.1, RPA2, LCMT1-AS2, POLA1, FSAF1, ENSG00000280435, ZNF223, UST, SMPD4BP, TBCB, ENSG00000271631, YDJC, PTPRS, DEPDC7, ENSG00000258813, PPP2R2C, MRPS2, CHIT1,
ENSG00000228839, SNORD114-13, AC109322.1, C1orf210, LINC01234, NAA40, PPIEL, MIR199A2, PPP1R35, RIMOC1, SH2D7, HLA-F, LOC100420347, TFAM, ENSG00000279504, ENSG00000163602, RASGRF1, ZCCHC18, RNF166, ZNF8, ACD, AC244453.1, ZNF442, FBXW8, GDAP2,
MARCHF6-DT, FAM227A, INSIG2, RPS6KB1, BNC2, ENSG00000236156, POLD3, OSGIN1, VEPH1, C5AR1, RPL21P112, C12orf75, ZNF267, CHERP, ENSG00000226968, RHBDD2, TEN1, CHML, AC022154.1, CHAC2, SETP11, EML6, NCOA5, LINC03002, PPP1R13B,
FARS2-AS2, ENSG00000232807, TRIM65, CCR7, EGR1, RAD51C, RSPH6A, MRPS9-AS1, POR, ENSG00000255045, HELZ2, TLL1, AC010198.1, HAS2, ENSG00000256982, AC020551.1, TBC1D31, ENSG00000259053, DAPP1, AC006058.3, KAT6B, PIK3C2B, LINC00921, ENSG00000257924, SLC6A9,
RFC5, ENSG00000235280, WSB1, LOC124900891, SSH1, NEK5, DTWD1, ENSG00000267001, PCBP1, KIAA1671, ENSG00000279879, ENSG00000258571, ZMAT2, PCCB, AL450345.1, RBP4, ENSG00000239969, AK4, CDCA5, AL035045.1, AC025423.4, CPLANE1, SLC16A11, PTOV1, LOC100128059,
RCC1L, LOC124903587, MED14, PPP2R3B, GYG1, HROB, MIR3651, ENSG00000265401, ZSWIM6, MRPL38, SFTA3, ZMYND8, STX1B, ENSG00000254791, TBP, USP27X-DT, SUPT3H, POLI, SSBP3, NFASC, ABT1, CDC42BPB, ELOVL2-AS1, ACVR2A, ENSG00000243802,
AL645608.4, UQCC2, ZSCAN2, RDX, TMEM128, ENSG00000258531, HSPD1, MTX3, AL512625.2, SLC22A17, GALC, SNHG19, AP006295.1, LINC01152, PIP5K1C, CXorf38, LINC01559, AC021192.1, ENSG00000244649, SNORA26, KLHDC8B, TSSK3, RHOG, PARP1, PPP1CB,
MGAT4B, JDP2, CNOT3, HLA-A, ENSG00000261595, ITPKC, GPR146, STN1, ANAPC11, NAGA, LOC101929460, INO80D, TMEM79, ENSG00000280326, MIER2, EXOC3L1, SAP130, IGFBPL1, MYBPC1, ENSG00000279691, CCDC183, SQSTM1, CYP1A1, METTL25, AC100835.1,
ENSG00000262691, STAG3L4, LOC390332, SPAAR, NDUFB10, GPN2-AS1, ANGEL1, AC026124.2, TTC9-DT, FAM229B, PTCH1, KDELR3, PHTF2, RNF128, DNAJC25, MXRA7, CAMLG, AK5, ENSG00000235083, RALGAPA1, TM9SF2, ENSG00000273812, E2F3, MIR4515, ENSG00000279409,
ELMO3, NEXN, RAMAC, PRKAG2, STMP1, DDX11L10, FDXR, MSC-AS1, AC100810.3, NFATC3, TYK2, TRIOBP, CAPN10, NID2, ENSG00000268784, SS18, CYP2B7P, ARAP2, RNF149, WRAP53, SDHAP4, SVOPL, ENSG00000255200, ENSG00000246596, ENSG00000204055,
CNNM3, AC012462.2, CYYR1-AS1, NECAB3, NUAK1, KPNB1, ENSG00000226803, ENSG00000258457, LOC389602, AC005523.2, ENSG00000261349, KATNBL1, CCDC91, ENSG00000257193, GRIN2A, RASD1, AP004609.3, PPRC1, SCAMP3, COX10-DT, FOXP2, SMG5, AL049794.2, ENSG00000277460, ZNF343,
MAP1B, DCBLD1, AP005329.3, TLR4, ERICH1, ENGASE, PWWP2A, KIF4A, SNORD15B, AL031432.3, SAE1, LSMEM1, ENSG00000258982, MAD1L1, TYW5, NOSIP, AC012485.1, ARL5A, AL357500.1, CSTBP1, ENSG00000268744, AC027644.3, RGS19, SGSM2, H2BC26,
NBPF12, LOC115308161, BEND3, SH3YL1, ANO8, LINC00941, ROR1, LOC105370532, CYTH2, CRAMP1, RNU7-77P, DPYSL2, ZNF843, CLPSL2, ENSG00000224911, NRCAM, SPINDOC, REEP3, CCDC162P, ZSCAN16-AS1, ATP6V0A2, DOCK11, LDLRAP1, GGA3, MAP2K3,
ENSG00000272692, OPA1, PYGO1, AP4S1, BHLHE40-AS1, ENSG00000228791, TSNARE1, RPS14P6, TTPAL, RNF138, UQCRC2, LDB3, SEZ6L2, UBE2V2, AL596442.2, RPL17P22, FBXO3, LOC105374428, ZNF561, ENSG00000268061, MIR3143, C14orf93, MYC, ENSG00000279865, CYP3A43,
LCE1E, FAM86KP, SIMC1, RBM4B, NGLY1, LMBRD2, LL0XNC01-250H12.3, AP006287.2, GON4L, RPL14P3, TRMT2B, ENSG00000244879, ACTR6, TKFC, SNRK, FERMT2, TRIM44, AC083836.1, ENSG00000248161, MIRLET7A2, AFDN, DNMBP-AS1, SOX9-AS1, FFAR4, MARCHF10,
TMEM69, TRIM63, ATM, DDX55, PFDN5, RETN, SLC25A40, CUTC, ENSG00000243864, PSMB4, UBL7-DT, AL139120.1, TSKU, ENSG00000235790, LTBP4, CCL5, SNAP29, SNORD114-19, ZKSCAN2-DT, CDKL4, ELP4, C2orf92, BCYRN1, ENSG00000145979, SIK3,
CSAD, MAPK8IP2, PHOSPHO2, ENSG00000236869, ENSG00000235035, PLIN5, CLTB, SNX25P1, TTC7B-AS1, RAB35-AS1, GALT, NSA2, TPRKB, SLC25A33, CYFIP1, CACNA1G, SNORA61, PCDH10, DIAPH3, SIRT7, NRSN1, FTLP10, LTV1, MFNG, TMEFF2,
RDUR, MEAF6, ANAPC5, DCAF7, MCL1, FAABTP, ENSG00000217825, EBNA1BP2, GPSM3, ERI3, AUH, KLKB1, ZSWIM4, ENSG00000276680, NNMT, HRCT1, WASHC4, ENSG00000227300, ARRB2, ENSG00000280042, SLC7A11, AL355075.4, ENSG00000272994, AL513321.2, XRCC3,
ZZEF1, LRP1B, KRT17, ENSG00000226386, MIR324, PKNOX2-DT, ZDHHC8BP, LGI4, ADAT3, ENSG00000258017, AP003064.2, TMEM167A, GLRX5, AP001442.1, ZNF230, ELSPBP1, ENSG00000256035, HOXC13-AS, ENSG00000226942, ENSG00000232455, SLC5A2, AC005180.2, ENSG00000230061, ENSG00000244286, DBNL,
INSRR, AC087190.2, ZNF595, RASSF8, ADGRG6, DPP8, SDHB, DHRS13, RNF144B, CDC14B, AC067817.2, TRDMT1, ZNF200, SAFB2, ZNF702P, PPM1K-DT, ENSG00000230710, RN7SL41P, PHACTR4, MEGF11, NME2, ENSG00000283064, LOC124903031, FKBPL, AC027702.1,
GATAD1, PCGF5, LOC101928008, RNU7-140P, CISH, CPSF3, ABCB10, LOC101928093, DIO3OS, PLA2G4A, ZNF473, FANK1-AS1, GFI1, ENSG00000253543, RBBP9, HIF1A-AS3, SNRNP200, NOA1, UQCRB, CHN2, DDX23, LY6E, C1QTNF12, ENSG00000233255, LOC124902045,
RFX2-AS1, DLX2, FOSL2-AS1, AC242426.2, ZNF816-ZNF321P, LOC105373888, TMCO2, CHRM4, BICRA, ENSG00000256108, MIR3926-2, ZNF680, SCP2, CDC14A, LANCL1, GNG3, CWC22, GTF3C5, AC139149.1, RN7SL672P, LOC101929657, AMANZI, AKR1E2, AGO1, AC017053.1,
TFIP11-DT, ZNF708, PI3, TINAGL1, CPE, MIR7156, DHX38, GRM7-AS3, AC107294.3, ST7-OT4, REXO1, AGBL2, LCAT, ALOX12B, ZNF311, MPHOSPH8, IFIT2, CDC73, TUT1, KIAA0825, ENSG00000260565, VLDLR, LCP2, AKR1C2, NDUFS7,
VPS25, ZNF181, DPF1, CFAP221, ENSG00000256879, NBPF26, LOC105370777, MFHAS1, PDGFA-DT, ENSG00000214035, FAM110B, RNU6-563P, TMEM127, ENSG00000243024, ENSG00000226664, ENSG00000251396, RN7SL371P, STARD3NL, HIST1H3C, AC096536.2, ENSG00000260537, TTC1, FAM184A, ATP2C2, OSBPL1A,
CIB2, AC015845.2, HKDC1, WDR35-DT, RPS6KA3, TRIM55, ENSG00000272205, TSR1, SPPL2B, TCN2, SH3RF2, RNA5SP160, ENSG00000262001, MCOLN3, TM4SF19, MIR4458HG, APBB3, RASIP1, RPRD2, AC004542.1, C19orf47, MCM7, ENSG00000237021, RPS4XP18, AUP1,
CNGA1, ZNF354A, GADD45A, RSBN1L, SIK2, ENSG00000226455, LOC124900440, BCL7B, GID4, WWC2, LMF1, TMEM18, PHGDH, RBAK, ENSG00000267278, PURB, SLC51A, NTN4, KANSL3, NOB1, CCNH, GEMIN8, AC115618.1, IARS2, ENSG00000259080,
CPSF2, RAB27B, LUZP2, ABCA17P, ENSG00000225292, TPTE2-AS1, TKT, SRGAP3-AS2, ETS1-AS1, LOC100131465, RN7SL496P, LETM2, BAHCC1, UBL3, RPL24P3, CD109-AS1, AL160004.1, LINC00112, LOC124900562, AAR2, ENSG00000254010, ENSG00000258592, PTPN12, CLEC16A, NHLRC1,
C5orf24, CSRNP1, ATP8B4, SCAP, GOLGA7B, SRSF4, JARID2-AS1, MIR4664, H2AC25, RPS6, LINC02172, ASH1L, ENSG00000233639, PSMG2, DAP-DT, ACADS, GABARAPL2, AC105020.6, ENSG00000250979, TACR1-AS1, LOC105371430, SULT2B1, H2AC10P, MIR4328, FBXO38,
ENSG00000249378, DESI2, NUDT22, ENSG00000283549, PIGQ, XYLB, AC026462.4, DAPK3, C19orf48P, MIR320A, RPL26P8, AC124861.1, PCBP1-AS1, MLEC, OVCA2, TSG101, NR2F2, TUB, PEX13, CCP110, LINC00327, RPS9, PIWIL4, ZFHX3, ENSG00000279799,
CEBPG, AP3M1, PPM1B, BLCAP, GNG10, AC004854.2, APLP2, BMI1, CLASP1, TRMT10A, PIGT, AC012409.1, EHD3, NR1D2, Z99774.1, SCRN3, WDR18, ZSCAN5A, AC009229.1, MIR548AW, SPAG5, PIGV, FBXO2, AL445223.1, LINC02159,
LEKR1, CRISPLD2, LRP5, ENSG00000237138, RGS6, GLIPR2, KCTD2, EIF4G2, ARMH3, WASHC2C, RNU6-992P, AL450306.1, AFG3L2, ID4, NAP1L1, AC008063.2, HABP2, STC2, ENSG00000280607, TRIM29, AC090826.2, RPSAP31, MGME1, MSH3, DCAF10,
TTC27, ENSG00000258082, EVI2A, NCEH1, RC3H2, COPS9, HNRNPDL, TBK1, SEMA5B, ANKRD24, ENSG00000227706, LINC02762, SELENOM, MRI1, POLR2B, TBPL1, CHCHD4, RNF215, MTRES1, QSER1, AC106028.2, UXS1, HYDIN, TRADD, LOC101927661,
HTR7P1, CPNE1, SLC30A4, HCFC1, HDAC9, ENSG00000220204, ROR1-AS1, AMZ2P1, CX3CL1, PTGR3, TRAJ10, DDX52, TM4SF1, SLC29A3, ENSG00000250174, ENSG00000283299, ENSG00000230056, SNORA32, TACC2, ARHGAP29, BRWD1, ENSG00000249820, CYSRT1, TMEM161B-DT, RREB1,
LOC101929536, PPM1M, EPC1, PRDM16, ENSG00000249776, CD55, MIR4439, BTN2A3P, CDYL, ENSG00000255663, LRSAM1, GPS2, KATNB1, WDR5B, DYSF, PAN3, RNU6ATAC39P, ENSG00000262660, ZBTB34, RPL23AP66, TIGD1, AC110769.2, ENSG00000227959, ENSG00000233547, ZNF688,
EGILA, KLRC1, RAP1GDS1, AP000864.1, ZNF584, MBNL2, BNIP2, EXOC6B, FNDC7, NUCKS1, SRP14P5, EYA4, WNT9A, BCAN, FTSJ3, ASRGL1, EGFLAM-AS1, MIR142HG, ENSG00000283472, RAD54B, SRPX2, MANSC1, AC009063.3, GUK1, BIN1,
OTULIN, RTN4RL2, AMOTL1, ADAMTS19, FHOD3, ENSG00000229989, ZNF438, DNAH2, KRTAP20-4, ENSG00000268879, LINC01775, CDK10, NPHP3-AS1, ZNF107, MATN1, ENSG00000259562, LINC02281, SRRM4, TXNRD1-AS1, RAD23B, LINC00665, LOC105373974, AL162412.1, RALA, BCL2,
RSPO2, SPG21, MVB12A, ENSG00000273782, CST9LP2, ENSG00000233780, CTF1, NTAN1, ENSG00000275406, TARDBP, LOC105369908, FUCA2, ENSG00000233590, CDC123, ANKFN1, CCDC70, RN7SL635P, IQGAP1, AGPAT1, AL161640.1, FMNL1-AS1, CUL4B, CMTM7, VPS16, PRELID3A,
ZNF511, TNFRSF9, CDKN2B-AS1, SMG8, MIR4787, PITPNM2, ETV2, SP140L, EFNA4-EFNA3, AC008438.2, PSMD10, ATG7, TMPO, LINC01115, SAMD11, SUV39H2, COPS8-DT, SPNS2, ZNF497, ENSG00000280311, TEFM, SLC36A4, CCDC50, CENPE, AC012181.2,
VXN, OSBP, MAPRE3, LINC02579, MTCL1, SYNCRIP, DGKD, RNVU1-27, RPS18P14, OLFML2A, CCZ1B, LINC02210, ENSG00000145391, AGTPBP1, ZFP36, SORBS1, SNHG26, LOC100420658, NSMF, E2F7, PTMS, ENSG00000212127, GMIP, ENSG00000204060, COXFA4L3,
CRK, ITPA, ARHGEF4-AS1, AC021594.2, PDZK1, LINC00648, FRAS1, LINC00937, RAD51D, MIR124-2, YIPF6, STING1, PLEKHD1, ENSG00000249599, KRTAP4-9, AC099329.1, ZNF75D, SYNRG, HNRNPF, OSBPL8, RSPH14, N4BP2, LOC105378482, ENSG00000258623, AL592466.1,
TLE2, ENSG00000249333, ZNF784, TOP1, EDRF1-DT, SH3BP5L, PRKG2-AS1, NSRP1, CLINT1, BRMS1L, ABHD13, ENSG00000218996, SMAGP, ENSG00000267312, DDX39A, AC073325.1, SELENOW, C1GALT1P3, MB, LOX, KLHL35, ATG14, ACSM1, ENSG00000267282, C1orf216,
AL133453.1, NIPSNAP1, CADM3, CDX2, ENSG00000232951, ENSG00000197912, ENSG00000224441, MIR3667HG, SLC25A5, SNORD58B, TOR1AIP1, SLA, LHFPL3-AS1, ADCY9, ZNF23, SLC13A3, SNORD14E, HOXA6, ENSG00000278952, STK36, ENSG00000250362, LINC00993, SLC9A7, ENSG00000261147, DUSP3,
DRC8, IQGAP3, FBXW11, LRRC24, TMEM229B, ABCD1, AC254633.1, METAP1D, ARFRP1, ENSG00000217041, STRN, DOLK, ABCA8, ATP9B, PPM1A, TMEM171, MIR4466, THBS4-AS1, HPCAL1, SYT17, PAPSS2, ENSG00000279748, KRT18P57, PXMP2, EOLA2,
ZCCHC24, CHST11, ACTR10, IK, LINC02392, ZDHHC1, SHROOM4, FER1L6-AS1, KLK10, THBD, PLEKHM3, LOC124901355, PPFIA3, RHBDD3, EML5, LDLRAD3, LOC101929269, TMEM147, PPP1R26-AS1, RDH12, CRLF2, AC084871.1, HOXC4, HOMER3, MAL2,
SNRNP48, GUF1, HCG15, PELI1, CMC4, PTPN4, NALCN, BCAT2, COA5, KIRREL3, SNAP91, SHMT2, SLC35D1, ARHGEF2, ITGB4, ZNF667-AS1, ELOVL6, ESRRA, AL590378.1, CLIP1, BRINP3, ENSG00000264070, ZNF280C, METTL3, PI4KB,
CALHM5, CFAP20DC, MED4, TGFB3, EID1, PYCR2, MISFA, GMNN, UBA2, ENSG00000267532, GMPR2, LINC01716, ENSG00000261220, RMI1, DIO2-AS1, PHF10, LINC02404, SERPINA1, HASPIN, ATRNL1, TPRG1L, RPUSD1, ENSG00000269026, GPT, C1GALT1,
KCNA2, CDC27, ZNF285, TLR9, AC009509.4, PLAGL1, POLR2C, CCDC51, RNA5SP38, NELFA, CTNND1, LOC124904544, CYTH1, EIF3M, CARD8, GK, RNVU1-19, BMS1, RNU6ATAC38P, SLC2A13, PPP1R3F, LINC01235, CDH11, AL117190.2, ELAVL1,
ISOC2, PPP2R2D, ZNF790, ST3GAL6, ENSG00000268230, RAB3IL1, SYTL5, ZSCAN12, AC003986.1, POLQ, TAMM41, CC2D1B, EXPH5, MIR199A1, INO80B, PCDHGC5, TEPSIN, LRRC14, PMM1, SGSH, AC090630.1, SETBP1-DT, ZRSR2, FOXP4, AL158211.3,
DKKL1, CEP290, ASAP1, MRPL43, ENSG00000236200, SORBS2-AS1, ZC2HC1A, LINC00520, LOC100419046, ZNF480, AL356441.1, TAF8, SYAP1, FAU, KCTD14, ZNF649, BLVRA, LOC107984195, ARMCX4, TMBIM4, SLC27A2, GABARAPL1, CEP83-DT, SLC30A6-DT, AC073263.2,
SNRPA, CD40, LINC01322, OXLD1, ITGA11, NAA20, CFAP57, CSPG5, AL355075.3, ENSG00000280122, AC015912.3, DDR2, EIF4EBP2, COL27A1, LINC00958, PARP9, TET1, ATP6V0E1, MARVELD1, MZT2B, ELP6, MIR193BHG, FXN, TBX3, NUDT18,
EN2-DT, LINC00667, TMCC1, SLC71A1, DTL, RPLP2, IGSF9, PKM, MGST2, HIGD1AP13, DZIP1L, AC005786.2, MMP23B, PCDHB9, AP003064.1, ILRUN, TRCG1P, URGCP-MRPS24, PIK3R3, TVP23C-CDRT4, HRG, CRYGC, IFT22, ENSG00000219375, SLC35E3,
ENSG00000273345, F5, NINJ1, SPOCK1, COL6A1, SUCLG1, C5AR2, CCNDBP1, AAMDC, SMU1, RNU11, ZBTB37, SERTAD3-AS1, SLC35G2, SIRT1, AP001269.4, MRPL17, USH1G, PDIA3, SLC38A2-AS1, SNORD12C, EML4, ENSG00000225446, DPY19L2, ENSG00000234614,
CCDC22, CLCC1, XRCC1, PNN, GNRHR2, NT5M, AC130343.2, ENTPD2, RTL6, MORC4, DGAT2-DT, LOC100129554, ZFP1, MRPL33, AP003174.1, IL6R, CRIPTO, NFKBIL1, AC079305.1, PRRT1B, TRIM28, ENSG00000251357, CD164, TEF, ENSG00000279863,
LOC105369167, PHF12, ZBTB40, LIPT2, ENSG00000266155, DYRK1B, AC068898.2, ENSG00000271099, ZNF16, RPL13A, ENSG00000272269, OCIAD1, SNORA20, MTHFD1L, DYM, AC023389.1, TMEM175, PCMT1, CRYGGP, ZNF395, PRRT2, PARP16, SLC16A2, TRIM21, CEP250,
C8orf58, DLST, ATP5MC2, VPS8, CRTAC1, NAA30, COPZ1, OSCAR, PAXBP1, KCTD5, HAS2-AS1, ENSG00000224854, FKBP10, LINC02243, TSNAX-DT, LOC375196, SETDB1, PYGO2, MADCAM1, RPRML, DCDC2B, AL512506.1, ACMSD, KPNA2, TIMM44,
ENSG00000253330, ENSG00000266865, AC084346.1, PDGFRA, ATP2B1-AS1, SLC9C2, LOC107986453, RN7SL116P, ENSG00000271343, ENSG00000224157, DDX41, THY1, TRIM33, GLRX2, ENSG00000244513, C4orf36, ELN, AL078605.1, TRPM4, EXD2, ENSG00000257830, PRKCD, CEP350, USP22, AL807757.2,
MOXD1, PLEKHA1, TM4SF18-AS1, PALB2, HSPB7, GPR3, ENSG00000260281, AL360182.2, MSH2-OT1, ARHGAP11B-DT, CTIF, LOC124902769, ING1, ACYP1, GUCD1, WHRN, ENSG00000270714, SP8, USP30, SNRNP35, IP6K1, DDX47, SPATA1, SH2D4A, CNTN6,
CHRNA7, NEUROG3, CDH8-AS1, ENSG00000250658, ABCA1, SLC2A9-AS1, STYX, LAMTOR1, WASHC2A, ENSG00000269303, DCDC1, SLC12A8, TRAPPC12, BCL2L2-PABPN1, FAM24B, HAUS7, CNEP1R1, CDC42SE2, AC027688.2, LINC02282, SYNC, LINC00240, SPAG4, RPIA, ENSG00000274836,
HNRNPM, AC011466.1, THAP9, MLXIPL, ENSG00000280137, MIR4674, FAP, SCO1, SSTR2, RPS26, DYNC1LI2, SF3B5, EIF3D, ENSG00000238290, UROS, LCORL, BPI, KIF20A, ENSG00000233203, MINDY2-DT, URI1, ENSG00000269939, ENSG00000150526, AL807740.1, ALG14,
ENSG00000266153, FER, METTL15, ENSG00000230555, AC114488.3, ENSG00000227014, INVS, CCDC171, RNU6-293P, AMOTL2, FAM234A, GNB4, ENSG00000272145, SINHCAF, ELP5, NUDT19P4, ARRB1, TRCR1, MACIR, ENSG00000233275, PRDX4, HFE, SLC23A2, ENSG00000278991, CYP1B1-AS1,
ENSG00000257135, AC079447.1, DNAJC17, ENSG00000112541, AL451085.1, AC008991.1, FJX1, CEP192, LOC124905134, FAM111A-DT, LINC01192, GDI1, CCN4, MLLT1, SLC41A3-AS1, MSI1, NUP62, CEMIP, ST3GAL3, ENSG00000224886, SBK1, MRPL2, CYP4Z2P, ENSG00000272384, BBOX1,
PGCKA1, ENSG00000272525, SH3BGRL, AMER1, BEND4, LINC01133, CHKA, RDH10-AS1, LYPLA1, ENSG00000230337, SNHG1, ARHGAP5, PDGFC, TOB2, TBC1D1, LINC02371, LOC105375743, LINC01093, FXR1, AC068234.3, AC096558.2, PTGR2, ALDH3A2, ENSG00000280365, AL358790.1,
NDEL1, EFNB2, PEG10, F8A1, RPL10, RNU7-156P, DSG1-AS1, MT-ND4, KLRG1, CDIPT, SPRYD3, SMCR8, CPLX1, COG2, EXOSC10, EBF1, ENTPD1, ENSG00000254333, CDT1, DNHD1, AC011481.1, ENSG00000279114, MIR4513, ZNF14, AC103853.2,
SCAMP1-AS1, ZFAND6, CROCC, ENSG00000238268, HMGCLL1, CDH5, MFN2, ENSG00000255198, ENSG00000263958, ACTG1, C7orf25, ENSG00000275461, CCT6P3, DDX19A-DT, MIR34AHG, CNPY2, RPL15, ZNF512B, ANKRD36, AL442128.2, MOK, CAPN8, ENSG00000230955, AC009560.1, SATB2-AS1,
ENSG00000214265, PFKP, AC008655.2, VAX1, RINL, DNASE1L1, RARS2, NDUFV3, EIF5B, FSD2, ENSG00000227195, CAV1, RPUSD2, ARB2A, ICMT, CYLD, H2BC4, FBXL19, ID3, ENSG00000223478, ZFP30, SNORD114-27, ZNF587, TRAJ3, ZC3HAV1L,
HLA-DOB, EPHB3, PNPLA6, COQ8B, FBXW4, ZBED3-AS1, LOC339666, ENSG00000260209, AC010271.2, ENSG00000229694, CLDN23, WWP1, CLIC1, PLXNB2, MITF, ATP6V0A4, ENSG00000119812, FBXO17, AC010768.4, FANCM, SCGB3A2, LINC01224, AC068790.6, LINC00839, AC079336.4,
TSC22D4, ZNF394, SF3A2, THAP9-AS1, DUSP21, RPL36P1, C1orf116, PRAC1, RAB5C, SLC9A3-OT1, TSC22D3, ASB6, GTF3C4, ENSG00000256276, UBA5, C19orf25, TNFRSF10B-AS1, EED, WNT10A, GTF2H4, ACAD11, MTATP6P31, PLBD1-AS1, LYLDT1, GPR176,
CDKN2C, LINC00458, RAB1A, MAGOHB, TMEM50B, GMPR, PIGO-AS1, CLSTN1, ELMO1, ELAPOR2, LGALS9, MAST3, STKLD1, IRX1, SGPP1, ENSG00000231154, CHD2, SP140, RPL23A, FGFR2, ENSG00000260219, CAMSAP1, NDUFA13, TMC4, ABHD6,
PPP2R1B, DMXL1, WWC2-AS2, MTERF1, PCSK1, MIR6781, KIF3C, AC004691.1, ENSG00000253633, IGFBP6, ENSG00000259380, MBP, MIR6782, RNU5E-9P, CKLF-CMTM1, HMGN3-AS1, ENSG00000283402, EVI5L, DLAT, ENSG00000248351, MIR4673, BCL11B, ENSG00000262322, PLEKHS1, AC093510.2,
BMP2, LINC00184, IQSEC2, H1-9P, MTSS2, BLNK, EEF1E1, ABL2, ITGBL1, FSD1, IQCH, PKP4-AS1, FES, PRR5, RASSF1-AS1, LINC00680, ZNF212, ENSG00000120709, NUDT16, MIR137HG, FOXJ3, OSTF1, IMP4, AC132872.3, PCOLCE-AS1,
SUPT16H, PUS7, GCAT, TSPAN1, YY1, IFT46, TCF15, ISG15, KMT2C, FNDC3B, WAPL, ENSG00000226067, WASL, CFAP46, HAND2-AS1, CWF19L1, NAV1, GTF2A2, USP39, FUBP1, TTC39C, CXADR, LGR4, ENSG00000258539, SPOCK2,
AP2A2, PCDH10-DT, ENSG00000227540, CYB5D2, ENSG00000224727, PPIH, CPTP, NKAIN1, CUTA, MIR1229, SLC35F5, MAN2A1, NELFB, TFF1, MCUR1, ZNF670-ZNF695, CENPW, C11orf86, ANKRD13D, CRYBG3, RNA5SP144, ENSG00000256248, DENND6A-DT, AL162311.3, SOX13,
ENSG00000249069, ALKAL2, COPS2, AC104777.1, TBX18, ENSG00000272154, NBPF25P, DCSTAMP, AC135050.5, SPACA9, RPL21P122, SUMO3, FKBP4, NDUFS5, INKA2, NEAT1, IFNAR1, PYY, ASIC2, LRP8, LOC124905013, ITSN1, PTPRD-DT, ENSG00000264772, PGRMC1,
HEXIM1, UBOX5, AEBP1, ENSG00000258427, SETD9, LOC124900240, DNAL4, FAM86JP, ENSG00000237864, MIR98, MRPS30-DT, ENSG00000283411, LIPT1, RN7SKP241, CCND1, NECTIN2, KLC1, DYRK3, SNX22, B3GAT2, UBE2V1P4, YWHAH, KIF18A, MKS1, SLC30A1,
LRRC8D, AC011495.3, ENSG00000259925, ENSG00000254854, PLCXD2, TRMT5, STX11, PCDH19, ENSG00000268849, RPS10P11, ENSG00000279165, KIAA1328, EPB41L4A, EPS8L3, CYP26A1, FCF1, ENSG00000262633, ZNF808, EIF2AK3, NBPF1, HSPB8, ZNF333, RAB9A, GNL3L, PLOD1,
GPD2, MOAP1, EIF4G3, SRMS, PRELID3BP5, LATS1, ENSG00000214890, ENSG00000176933, TYW1, PLXNA3, CCDC136, INTS6-AS1, ENSG00000243620, ARL10, DHRS1, ENSG00000234336, AC025465.3, PREPL, GAPLINC, SPATA33, GLIDR, ADCY6-DT, KIAA2012, PLCE1-AS2, FBXO24,
ATXN7L3-AS1, TMEM53, GRHL1, SPOPL, CA14, FHIP2A, SUMO2, ATG5, APTR, USP49, IFT140, AL590666.1, NKX2-5, EME2, EFTUD2, PMP22, LPCAT1, RPS3AP20, ENSG00000267228, MAP3K20, HOXC5, EPHA6, TULP4, ENSG00000224321, SMARCD2,
AC091133.1, LPAR1, RMRP, TMA16, AC027801.3, CENPS-CORT, HEATR5A, ENSG00000218198, CRACR2A, EBI3, ENAH, BCAS4, CASP4, TIMM13, MIR3611, RHOF, MCOLN1, ENSG00000227671, SLC35B3, RNY1P1, KCNS3, RPGR, DIPK1A, ENSG00000253677, PRODHLP,
NFE2L3, FBXO44, MED17, MAD2L1BP, GNE, SNORD96A, RPS20P28, ENSG00000278822, SLC22A15, TTC39A, NRG3, NHLRC3, SPECC1-DT, LAMB2, IQSEC3, RNGTT, ENSG00000226659, TRIP10, ENSG00000242337, KRT18, ENSG00000231471, KCNN4, LTBP2, CDK13, MIR210,
SNU13, SMARCC1, TENT5B, MIR4525, UBE2C, LINC01954, LIN52, ITGB5, PHF1, ENSG00000278966, COX6CP5, LIPT2-AS1, MAX, PRPF40B, PCAT19, METTL26, ENSG00000256311, MGAT5, PTPDC1, ENSG00000255254, SYNGAP1, CIRBP, RLF, MCTP1, LOC105377134,
VCAM1, GNAL, ZNF526, CDCA4, ZNF26, ENSG00000275948, LOC105372435, MGC16275, GNL3, AL109614.1, ZNF221, ENSG00000277502, MYBBP1A, RNU6ATAC7P, ENSG00000272911, TRPC6, ANKRD1, CEACAM19, ENSG00000064489, FHIP2B, TPI1, ENSG00000258325, CACNB3, MSX2, DNAJC9-AS1

Factor: SMAD3 (SMAD family member 3)
